Gene set: EGD2
Organism: Saccharomyces cerevisiae
Source: YeastEnrichr library PPI Hubs BioGRID 2018
Set type: interaction partners of the named gene

Genes (63):
RSP5 DHH1 HRR25 ULP2 GIS2 SSB2 SAM50 DBF20 YCF1 SMT3 OM14 TOP2 CMR1 SRP72 HMO1 SCP160 RLP7 RPL3 CRS1 MMS22 TRIM39 RPN11 TRM112 SLT2 DSN1
BTF3 ECM29 RPL17A SAM37 RPL16A HTA2 RPL35A GTB1 GAP1 PXA2 SPE4 RPC82 EGD1 BUD27 POP2 CAF130 SIP5 UBC4 UBC5 RPN1 SRP68 TOM1 TMA46 RPF2 SBP1
TMA108 SRO9 YRA1 BFR1 RPN10 RPL4A SRP54 ERB1 NAB2 EGD2 ULP1 SLF1 CAL4
